Gene set: GOBP_SNO_S_RNA_METABOLIC_PROCESS
Species: Homo sapiens
Database: MSigDB 2026.2.Hs, GO biological process
Description: sno(s)RNA metabolic process
Exact source: GO:0016074

Members (14):
- DKC1 (dyskerin pseudouridine synthase 1)
- EXOSC10 (exosome component 10)
- EXOSC2 (exosome component 2)
- EXOSC3 (exosome component 3)
- EXOSC4 (exosome component 4)
- EXOSC5 (exosome component 5)
- EXOSC6 (exosome component 6)
- FBL (fibrillarin rRNA 2'-O-methyltransferase)
- FBLL1 (fibrillarin like rRNA 2'-O-methyltransferase 1)
- LARP7 (La ribonucleoprotein 7, transcriptional regulator)
- NUDT16 (nudix hydrolase 16)
- PARN (poly(A)-specific ribonuclease)
- TENT4B (terminal nucleotidyltransferase 4B)
- ZCCHC7 (zinc finger CCHC-type containing 7)
